# Axon guidance mediated by semaphorins

Organism: Rattus norvegicus
Source: PANTHER Pathway, Enrichment Map gene sets
Note: members projected from human orthologs

Genes (18):
- Sema3a (semaphorin 3A)
- Frk (fyn-related Src family tyrosine kinase)
- Plxnb1 (plexin B1)
- Fyn (FYN proto-oncogene, Src family tyrosine kinase)
- Rac2 (Rac family small GTPase 2)
- Cdk5 (cyclin-dependent kinase 5)
- Fes (FES proto-oncogene, tyrosine kinase)
- Pak1 (p21 (RAC1) activated kinase 1)
- Sema4d (semaphorin 4D)
- Dpysl2 (dihydropyrimidinase-like 2)
- Rhoa (ras homolog family member A)
- Crmp1 (collapsin response mediator protein 1)
- Rac1 (Rac family small GTPase 1)
- Nrp1 (neuropilin 1)
- Dpysl5 (dihydropyrimidinase-like 5)
- Dpys (dihydropyrimidinase)
- Dpysl4 (dihydropyrimidinase-like 4)
- Arhgef1 (Rho guanine nucleotide exchange factor 1)

Identifier: P00007
